Transcription factor: Jund (jun D proto-oncogene, AP-1 transcription factor subunit)
Species: Mus musculus
Database: TFLink, small-scale evidence

Targets (13):
- Il11 (interleukin 11): inferred by curator [TRRUST]; PMID 29087512, 12929935
- Mmp2 (matrix metallopeptidase 2): inferred by curator [TRRUST]; PMID 29087512, 16258061
- Gcm2 (glial cells missing homolog 2): inferred by curator [TRRUST]; PMID 29087512, 22174410
- Tcirg1 (T cell, immune regulator 1, ATPase, H+ transporting, lysosomal V0 protein A3): chromatin immunoprecipitation assay, inferred by curator [GTRD, TRRUST]; inferred by curator [TRRUST]; PMID 17419679, 29087512, 27924024; chromatin immunoprecipitation assay, inferred by curator [GTRD, TRRUST]; PMID 17419679, 29087512, 27924024
- Th (tyrosine hydroxylase): inferred by curator [TRED]; PMID 17202159
- Ccn1 (cellular communication network factor 1): chromatin immunoprecipitation assay, inferred by curator [GTRD, TRRUST]; PMID 29087512, 27924024, 21212405
- Ccl5 (C-C motif chemokine ligand 5): chromatin immunoprecipitation assay, inferred by curator [GTRD, TRRUST]; PMID 19828633, 29087512, 27924024
- Il6 (interleukin 6): chromatin immunoprecipitation assay, inferred by curator [GTRD, TRED]; PMID 27924024, 17202159
- Plau (plasminogen activator, urokinase): chromatin immunoprecipitation assay, inferred by curator [GTRD, TRED]; PMID 27924024, 17202159
- Il5 (interleukin 5): inferred by curator [TRED]; PMID 17202159
- Il4 (interleukin 4): chromatin immunoprecipitation assay, inferred by curator [GTRD, TRED]; PMID 27924024, 17202159
- Sftpb (surfactant associated protein B): inferred by curator [TRED]; PMID 17202159
- Jun (Jun proto-oncogene, AP-1 transcription factor subunit): chromatin immunoprecipitation assay, inferred by curator [GTRD, TRED, TRRUST]; PMID 12181441, 17202159, 29087512, 27924024
